Organism: Bos taurus
Source: Gene Ontology annotations
Aspect: biological process
Evidence codes: IBA biological aspect of ancestor; IEA electronic annotation; ISS sequence or structural similarity

Genes annotated directly (3):
- TMEM39A (transmembrane protein 39A): involved in, ISS; IBA
- PHF23 (PHD finger protein 23): involved in, ISS; IBA; IEA
- MTM1 (myotubularin 1): involved in, IBA

Genes annotated directly: involved in, IEA (4):
- FEZ1 (fasciculation and elongation protein zeta 1)
- SMCR8 (SMCR8-C9orf72 complex subunit)
- FEZ2 (fasciculation and elongation protein zeta 2)
- LRRK2 (leucine rich repeat kinase 2)

GO term: negative regulation of autophagosome assembly
Any process that stops, prevents or reduces the frequency, rate or extent of autophagosome assembly.
Identifier: GO:1902902
Synonyms: down regulation of autophagic vacuole assembly; down regulation of autophagosome biosynthesis; down regulation of autophagosome formation; down-regulation of autophagic vacuole assembly; down-regulation of autophagosome biosynthesis; down-regulation of autophagosome formation
Parent terms: is a negative regulation of macroautophagy; is a negative regulation of organelle assembly; is a regulation of autophagosome assembly
Regulates: negatively regulates autophagosome assembly
